TISSUES Curated Tissue Protein Expression Evidence Scores
Organism: Homo sapiens
Source: Harmonizome
protein tissue expression evidence scores by manual literature curation

## cytotoxic t-lymphocyte
Subset of T-lymphocytes (mostly CD8+) responsible for lysing target cells and for killing virus-infected cells. (BRENDA Tissue and Enzyme Source Ontology, BTO_0000289)
Genes: CD28, EGR3, FGFBP2, FN1, THNSL2

## urinary bladder smooth muscle
Genes: P2RX1

## ciliary epithelium
Genes: CLNS1A

## larynx
The modified upper part of the trachea of air-breathing vertebrates that in humans, most other mammals, and a few lower forms contains the vocal cords. (BRENDA Tissue and Enzyme Source Ontology, BTO_0001208)
Genes: CDH26, MYCT1, TAF1

## endocervix
1. The mucous membrane lining the canal of the cervix uteri. 2. The region of the opening of the uterine cervix into the uterine cavity. (BRENDA Tissue and Enzyme Source Ontology, BTO_0003002)
Genes: POLA2

## neural crest
The part of the ectoderm in a vertebrate embryo that lies on either side of the neural tube and develops into the cranial, spinal, and autonomic ganglia. (BRENDA Tissue and Enzyme Source Ontology, BTO_0001764)
Genes: KCNMA1, MSX1

## femoral artery
The main artery of the thigh, supplying blood to the groin and lower extremity. (BRENDA Tissue and Enzyme Source Ontology, BTO_0001624)
Genes: ADH1A, ADH1B

## meningioma cell
A cell of a slow-growing tumor of the meninges, occurring most often in adults. (BRENDA Tissue and Enzyme Source Ontology, BTO_0001756)
Genes: MIA2, OGA

## capillary endothelium
The walls of capillaries are composed of only a single layer of cells, the endothelium. (BRENDA Tissue and Enzyme Source Ontology, BTO_0004954)
Genes: TBC1D8

## urinary bladder epithelium
Genes: LYPD3, P3H4, PSCA, UPK1B, UPK3A

## bronchiole
A minute thin-walled branch of a bronchus. (BRENDA Tissue and Enzyme Source Ontology, BTO_0002375)
Genes: GADD45A

## dental pulp
The soft sensitive tissue that fills the central cavity of a tooth. (BRENDA Tissue and Enzyme Source Ontology, BTO_0000339)
Genes: CEMP1, FNDC3A, MMP20

## olfactory lobe
An anterior projection of each cerebral hemisphere that is continuous anteriorly with the olfactory nerve; A term applied to the olfactory apparatus on the lower surface of the frontal lobe of the brain. It consists of the olfactory bulb, tract, and trigone. (BRENDA Tissue and Enzyme Source Ontology, BTO_0001362)
Genes: UGT2A1

## sternum
A compound ventral bone or cartilage of most vertebrates other than fishes that connects the ribs or the shoulder girdle or both and in humans consists of the manubrium, gladiolus, and xiphoid process. (BRENDA Tissue and Enzyme Source Ontology, BTO_0001302)
Genes: COL2A1

## tear
A drop of clear saline fluid secreted by the lacrimal gland and diffused between the eye and eyelids to moisten the parts and facilitate their motion. (BRENDA Tissue and Enzyme Source Ontology, BTO_0001499)
Genes: LCN1, SCGB2A1

## forelimb
A limb as an arm, wing, fin, or leg that is situated anteriorly. (BRENDA Tissue and Enzyme Source Ontology, BTO_0001729)
Genes: GDF10, KRT9

## pancreatic islet cancer cell
Genes: AGTRAP

## vestibular system
The organ of the inner ear containing several three semicircular ducts at right angles to one another, helps keep the body balanced. (BRENDA Tissue and Enzyme Source Ontology, BTO_0003381)
Genes: COCH, GSDME, KCTD12, OTOR, SLC26A5

## sciatic nerve
The largest nerve of the body: origin, sacral plexus-L4-S3; it leaves the pelvis through the greater sciatic foramen; branches, divides into the tibial and common peroneal nerves, usually in lower third of thigh; distribution-see individual branches, in this table; modality, general sensory and motor. (BRENDA Tissue and Enzyme Source Ontology, BTO_0001221)
Genes: CNTF, KLK3, MYH14, SBF2, SH3TC2

## hemangioendothelioma cell
A true neoplasm of vascular origin, characterized by proliferation of endothelial cells in and about the vascular lumen; it is usually considered to be intermediate in grade between hemangioma and hemangiosarcoma but sometimes is used to denote the latter. (BRENDA Tissue and Enzyme Source Ontology, BTO_0001737)
Genes: VEGFA

## heart ventricle
A chamber of the heart which receives blood from a corresponding atrium and from which blood is forced into the arteries. (BRENDA Tissue and Enzyme Source Ontology, BTO_0000862)
Genes: KCNAB1, KCNH2, PTAFR, SGCA, TTN, ZBTB16

## whole plant
The main part of a plant. (BRENDA Tissue and Enzyme Source Ontology, BTO_0001461)
Genes: MYLK3, NOS2, OBSCN, SLC16A12

## hypocotyl
The part of the axis of a plant embryo or seedling below the cotyledon. (BRENDA Tissue and Enzyme Source Ontology, BTO_0000613)
Genes: MYLK3, NOS2, OBSCN, SLC16A12

## meninx
Any of the three membranes that envelop the brain and spinal cord. (BRENDA Tissue and Enzyme Source Ontology, BTO_0000144)
Genes: MIA2, OGA, SLC2A12

## mesenchymal stem cell
A special adult stem cell, which is a multipotent stem cell, that can be found in bone marrow and can produce all cell types of bone, cartilage, fat, blood, and connective tissues. (BRENDA Tissue and Enzyme Source Ontology, BTO_0003298)
Genes: EMILIN3, NGRN, THEM6, ZNF17, ZNF470

## tongue epithelium
Genes: TMEM147

## duodenal mucosa
The duodenal mucosa (and that of the rest of the intestines) is classified as simple columnar. The cells rest on a basal lamina, which you may be able to make out in this image as a bright line underneath the cells. They sit over the lamina propria, the loose collagenous CT, filled with cells, that constitutes the core of each villus. (BRENDA Tissue and Enzyme Source Ontology, BTO_0000367)
Genes: PPP1R11, ZDHHC7

## foot sole
The underside of the foot. (BRENDA Tissue and Enzyme Source Ontology, BTO_0005078)
Genes: KRT9

## brain endothelium
Genes: ABCG2, CCDC80, CERCAM, TMEM200A

## myoblast
An embryonic cell that becomes a cell of muscle fiber. (BRENDA Tissue and Enzyme Source Ontology, BTO_0000222)
Genes: KCNH1, SKIL, SOX6

